# endolymphatic sac mesenchyme

Organism: Mus musculus
Source: Alliance of Genome Resources curated wild-type expression
Aspect: anatomical structure

Genes expressed here (1):
- Aqp2 (aquaporin 2): (TS26, immunohistochemistry) PMID:11081612

Identifier: EMAPA:17594
Parent terms: is a inner ear mesenchyme; part of endolymphatic sac
